GO term: (R,S)-4-hydroxy-2-oxoglutarate aldolase activity
Species: Bos taurus
Database: Gene Ontology annotations
Description: Catalysis of the reaction: 4-hydroxy-2-oxoglutarate = pyruvate + glyoxylate. Can act on both the (4R) and the (4S) enantiomers of 4-hydroxy-2-oxoglutarate.
Identifier: GO:0008700
Synonyms: 2-keto-4-hydroxyglutarate aldolase activity
Parent terms: is a oxo-acid-lyase activity
Aspect: molecular function
Evidence codes: IBA biological aspect of ancestor; IDA direct assay; IEA electronic annotation

Genes annotated directly (1):
- HOGA1 (4-hydroxy-2-oxoglutarate aldolase 1): enables, IDA PMID:1587831; IEA; IBA
